Set: PMC10039511-12864 2023 9238 MOESM1 ESM.xlsx-LPS group-Unnamed 1 IRF6
Species: Homo sapiens
Database: Enrichr library Rummagene transcription factors
Study: PMC10039511
Set type: gene sets mined from supplementary tables of open-access papers
Resource: https://rummagene.com/

Genes (239):
TMEM263, FGB, KHSRP, TXN, ABCF1, CAV1, XRCC5, RPL36A, TLN1, PFDN2, AMY1A, TAF15, PABPC1, AHSG, ARPC3, RACK1, RPL29, EEF1D, SF3B1, GFAP, ZBTB40, POLR2H, NACA, HNRNPA1L2, HNRNPH3,
SF3B3, AMY1C, DBN1, FGA, DIAPH2, ARF4, PFDN5, CTTN, CALML5, HBA2, APOE, SFXN3, WASHC2A, HBD, TPM3, RPS15A, PRDX4, EIF2S1, NEFL, APOA1, NONO, PAK2, SRSF11, MAPT, HSPA9,
SSR4, PPIB, AZGP1, NUDC, TUBB4A, EIF3F, RAN, UBAP2L, IGBP1C, A2M, CAPZA1, RPL31, RPL4, SMR3B, PRSS3, CAPZB, PABPC3, LASP1, S100A14, CFAP157, LYAR, DBNL, AMY2B, RBM14-RBM4, SERPINB4,
TPM1, ZG16B, S100A9, NUFIP2, YTHDF3, AMY2A, C4B, FUS, TUBA1C, EEF1B2, XIRP2, TFEB, CA6, CLINT1, DHX9, HNRNPA2B1, SERPINA1, HNRNPD, SLAIN2, IGBP1, STMN1, PLIN3, HPR, ALDOA, HNRNPF,
ACTN4, ARNT, ORM1, SQSTM1, SAFB, TPM4, PDAP1, EIF4A1, CFH, H1-5, PDE8B, VDAC2, LGALS7, SERPINB3, AHNAK, IPO7, WASHC2C, HP, ENO3, FABP5P3, LCOR, RPS23, CORO1C, VBP1, JCHAIN,
CD2AP, POLR1G, BAG3, PRSS2, FOXO1, LRRFIP1, PRSS3P2, PIGR, PPIG, ATAD3C, SERBP1, RPL23A, PCBP2, NAA10, YWHAE, TF, RHOC, HBA1, GIGYF2, SLC4A7, NHP2, GNAO1, BAG2, ARGLU1, SNRPGP15,
S100A7A, BRD7, HNRNPH1, ATAD3A, CCT8, ZYX, JUP, MYL6B, APOA2, HNRNPK, EBNA1BP2, TOP1, TCOF1, RPL6, HSPA5, RPL17, USO1, LUZP1, LGALS7B, ANXA1, SNRPG, ENO1, TPI1, GLTP, FGG,
SRP72, RPS12, SYNPO2, ARFGAP1, GSPT1, CFL1, TRA2B, MYH10, SCAF1, GPR179, RAB6B, FABP5, AMY1B, SHROOM3, TAGLN2, GOLGA3, RPS7, C4B_2, PRSS1, HNRNPA1, DSP, S100A7P3, DDX21, TUBB2A, ATAD3B,
DDX46, RBM14, S100A7, SYNM, PRDX6, KPNA2, CGAS, HNRNPA1L3, RPS4X, ATP5F1A, PRDX1, TTN, HNRNPAB, TMOD3, C3, DDX5, ODF2, FAXDC2, RRP1B, RB1CC1, ATP5F1B, TASOR2, LMNA, ORM2, MYL1,
HSPA8, SLC25A5, APOB, TTR, HP1BP3, NUMA1, C4A, RBBP6, AKAP12, YAP1, H1-0, HBB, EIF4H, TMEM269
